alopecia-mental retardation syndrome 1
Xenopus laevis, Alliance of Genome Resources disease annotations

An alopecia-mental retardation syndrome that has material basis in homozygous mutation in the AHSG gene on chromosome 3q27.

Identifier: DOID:0080628
Synonyms: AHSG-RELATED CONDITION; alopecia-intellectual disability syndrome 1; AMR Syndrome; APMR1
Parent terms: is a autosomal recessive disease; is a alopecia-mental retardation syndrome
Evidence codes: IEA electronic annotation

Associated genes (1):
- ahsg.L (alpha-2-HS-glycoprotein L homeolog): implicated via orthology, IEA based on AHSG (Hsa)
